GO0010765 positive regulation of sodium ion transport
Homo sapiens, miEAA, miRWalk GO mature

microRNAs (31):
hsa-let-7b-5p, hsa-miR-122-5p, hsa-miR-1229-3p, hsa-miR-124-3p, hsa-miR-125a-5p, hsa-miR-125b-5p, hsa-miR-143-3p, hsa-miR-149-3p, hsa-miR-16-5p, hsa-miR-185-5p, hsa-miR-186-5p, hsa-miR-193b-3p, hsa-miR-204-5p, hsa-miR-21-5p, hsa-miR-210-3p, hsa-miR-222-3p, hsa-miR-26a-5p, hsa-miR-26b-5p, hsa-miR-296-3p, hsa-miR-302a-3p, hsa-miR-302b-3p, hsa-miR-302c-3p, hsa-miR-302d-3p, hsa-miR-324-5p, hsa-miR-335-5p,
hsa-miR-34a-5p, hsa-miR-375-3p, hsa-miR-451a, hsa-miR-615-3p, hsa-miR-744-5p, hsa-miR-92a-3p
